# calcium-mediated signaling

Organism: Aspergillus nidulans FGSC A4
Source: Gene Ontology annotations
Aspect: biological process
Evidence codes: IBA biological aspect of ancestor; IEA electronic annotation

Any intracellular signal transduction in which the signal is passed on within the cell via calcium ions.

Genes annotated directly (2):
- ANIA_01133 (Bax inhibitor-1 family protein): involved in, IEA
- cbpA (protein rcnA): involved in, IBA; IEA

Further genes annotated to more specific terms (3):
- ANIA_07695 (serine/threonine-protein kinase)
- cnaA
- cnaB (calcineurin regulatory subunit B)

Identifier: GO:0019722
Synonyms: calcium ion signaling; calcium signaling; calcium signalling; calcium-mediated signalling
Parent terms: is a intracellular signaling cassette
Child terms with annotated genes: CAMKK-AMPK signaling cascade (1); calcineurin-mediated signaling (2)
